ZNF44 (zinc finger protein 44)
Homo sapiens, ChEA3 tissue library, lung

Content: genes co-expressed with the factor in samples of this tissue

Co-expressed genes (300):
RP11-65E22.2, ZNF602P, CTB-47B11.1, HMGB1P20, RP11-124L9.2, RP11-90H3.2, HMGB1P5, RPS19P3, RP11-700P18.2, RP11-172F4.2, HMGB1P11, CBX3P9, PFN1P1, CKS1BP3, ZNF589, RP11-552F3.12, RPL23P2, RP11-364B6.2, RPL5P5, RFXAP, RPL5P22, AC104306.1, ZNF649, FBXO40, SEPTIN7P7,
RP11-425L10.1, CHTOP, GSTM5, CALM2P2, CIAO3, HSP90AB2P, GPATCH4, WBP11P1, TMEM236, SLC24A5, FOXP3, HMGN2P46, BAIAP3, DFFB, RP4-800G7.2, TTF2, RP11-330M2.4, RP11-643G16.4, LRTM2, RP11-603J24.9, SETDB2, CLCN2, SUSD1, TBC1D3I, AKR1D1,
RAB13, RPL5P29, LILRA4, DIXDC1, CTC-559E9.6, RPL5P4, CENPW, UBOX5, G2E3, ANAPC1P1, WDR13, CTD-2026D20.3, ZNF253, SPATA31C1, HSFY1, SEC61A2, IFT22, FAM86JP, GPS2, PRDM14, SNX31, NPM1P27, ARSA, PTMA, RPS4XP5,
PI4KAP2, B4GALT2, SPRYD4, RP11-444E17.6, NUDT9, SEPTIN7P2, MORN3, SNRPFP1, TMEM53, GABPB2, HMGN1P10, ITGB1BP1, ATF4P3, COX20, ASB16, PPIAP29, TCEAL6, EEF1A1P13, AC016549.1, CNTD1, HYKK, YLPM1, GSPT1, CHRNB1, RPL7P11,
RP11-288H12.3, SNX22, EEF1DP5, MPP4, UBAP1L, TRPV3, TMC2, OR7E12P, GPR83, UBR7, NFATC4, RAET1E, PI4KAP1, HNRNPA3P6, LAMB4, RPL21P135, NCLN, PRKAR2A, CIBAR1P2, FBXW12, SKINT1L, ZNF396, VPS8, FAM197Y3, RPS7P11,
SIKE1, CTSLP2, CTD-2554C21.2, AC073065.3, SLC13A4, SYNPO2L, FAM204A, CASP14, APCDD1L, MYL6B, CRYZL1, YBX1P1, SOCS5, FAM197Y7, NFATC3, RPL17P50, NRF1, RECQL, MYOCD, COX19, PHOX2A, ATP6AP1L, NOC3L, HS3ST3A1, DDT,
ARL17B, PRORSD1P, YBX1P10, DLX3, ANKRD7, KCTD10, RAD9B, PSMC5, ZNF428, CYGB, DDX59, PIK3CD, FRA10AC1, PDCD7, PIPSL, RAB4B, LINS1, ZNF714, PDE11A, MICU2, FGFR1OP2, WDR97, MITD1, SNX15, ABCA11P,
RRN3P1, CTD-2192J16.17, RP11-331G2.6, SNIP1, ARMC10, DHFR2, TYW3, EXOSC6, GFOD2, RP11-804M7.1, FAR2P3, NACA4P, IFT122, RP11-346I3.2, RNF8, MOCS1, VENTXP4, AACS, HOXC6, SUGT1, ZNF568, TMEM156, ZNF620, HOXA3, FRRS1L,
COQ6, FBXO36, IFT57, ATP5IF1, SPOP, ZNF799, NPIPA1, ISLR2, CCDC27, NUGGC, PDE6A, ATRNL1, DRAXIN, MXD3, H2BC6, RP13-130D24.1, CMC2, DNAJC25, MED30, SMYD4, SULT2A1, RP11-762H8.2, VPS39, C9orf78, CFAP54,
NAP1L6P, CLN3, EMC3-AS1, GTF2IRD2B, CCNB3P1, ZNF571, SARAF, PRDM5, NMT2, RPP21, CYP20A1, YY2, SRGAP3, ZNF788P, N4BP1, PLXDC1, YWHAQP5, DARS1, IFT38, LRP2BP, SCIMP, RP11-390M11.1, HAMP, GINS3, ZC3H12B,
GPR155, TMEM223, STRC, AP005901.1, COX18, TMEM191C, FAM221A, METTL2B, ZNF257, CNTLN, LINC00674, SMIM10L1, SPAAR, RNF41, RDH13, RBMXL1, SMIM8, ANAPC15, FFAR4, ANP32B, SP140L, RAD51C, C12orf60, ZSCAN5A, DHX35,
AP4M1, IZUMO1, WRAP73, RASGRP3, CCDC66, ZNF7, DDTL, SLC26A8, BLOC1S5, CASP10, ZNF875, KCNMB1, TMEM169, PTMAP5, LY75, SEC14L6, COQ4, ATP6V0D2, ZNF726, CMB9-22P13.1, ZFP42, SCG5, CTC-479C5.12, VDAC1P4, PLA2G2C
